Organism: Drosophila melanogaster
Source: Gene Ontology annotations
Aspect: molecular function
Evidence codes: IBA biological aspect of ancestor; IEA electronic annotation

Genes annotated directly (1):
- Nthl1 (Nth-like DNA glycosylase 1): enables, IBA; IEA

GO term: oxidized pyrimidine nucleobase lesion DNA N-glycosylase activity
Catalysis of the removal oxidized pyrimidine bases by cleaving the N-C1' glycosidic bond between the oxidized pyrimidine and the deoxyribose sugar. The reaction involves formation of a covalent enzyme-pyrimidine base intermediate. Release of the enzyme and free base by a beta-elimination or a beta, gamma-elimination mechanism results in the cleavage of the DNA backbone 3' of the apyrimidinic (AP) site.
Identifier: GO:0000703
Synonyms: oxidized pyrimidine base lesion DNA N-glycosylase activity
Parent terms: is a oxidized base lesion DNA N-glycosylase activity
